# metalloendopeptidase inhibitor activity (GO:0008191)

Organism: Mus musculus
Source: miEAA, GO Annotations indirect mature

microRNAs (32):
- mmu-miR-17-5p
- mmu-miR-7b-5p
- mmu-miR-181a-5p
- mmu-miR-301a-3p
- mmu-miR-340-5p
- mmu-miR-93-5p
- mmu-miR-20a-5p
- mmu-miR-221-3p
- mmu-miR-291b-3p
- mmu-miR-301b-3p
- mmu-miR-497a-5p
- mmu-miR-106a-5p
- mmu-miR-181b-5p
- mmu-miR-124-3p
- mmu-miR-130b-3p
- mmu-miR-541-5p
- mmu-miR-206-3p
- mmu-miR-20b-5p
- mmu-miR-721
- mmu-miR-30c-5p
- mmu-miR-21a-5p
- mmu-miR-5101
- mmu-miR-19a-3p
- mmu-miR-344d-3p
- mmu-miR-106b-5p
- mmu-miR-410-3p
- mmu-miR-130a-3p
- mmu-miR-149-5p
- mmu-miR-344e-3p
- mmu-miR-19b-3p
- mmu-miR-217-5p
- mmu-miR-30a-5p
